Organism: Candida parapsilosis CDC317
Source: Gene Ontology annotations
Aspect: biological process
Evidence codes: IEA electronic annotation

Genes annotated directly (2):
- MPH1 (3'-5' DNA helicase): acts upstream of or within, IEA
- RAD51 (recombinase): acts upstream of or within, IEA

GO term: recombinational interstrand cross-link repair
Removal of a DNA interstrand crosslink (a covalent attachment of DNA bases on opposite strands of the DNA) and restoration of the DNA by a mechanism that involves the exchange, reciprocal or nonreciprocal, of genetic material between the broken DNA molecule and a homologous DNA region.
Identifier: GO:0036298
Synonyms: recombination-dependent interstrand cross-link repair
Parent terms: is a recombinational repair; is a interstrand cross-link repair
